Transcription factor: ZNF611 (zinc finger protein 611)
Species: Homo sapiens
Database: ChEA3 tissue library, pancreas
Content: genes co-expressed with the factor in samples of this tissue

Co-expressed genes (300):
PEAK1 RASEF NOPCHAP1 ASTN2 ASB3 ADAM32 ZNF765 RPAP2 CCDC122 FAM228B CFLAR CFAP74 HINFP KIAA1328 ACOT11 KPNA5 CFAP69 MYLK3 INTU HTN1 CATSPERG ZNF471 C4orf36 ODF2L RNASE10
TMEM212 FRK TMEM182 ZNF506 CHST12 PABIR3 CCDC30 NADSYN1 RPS6KA5 ZNF37BP ZBTB8B ADGRD2 RP11-307A17.2 CA5A ZNF385C SULT1B1 ALPK1 SPN SMG1P7 EPPIN SFT2D2 FAM221A HLA-DQA1 GABPB2 POTEC
RDH16 WDPCP IGHVII-30-43 CSPG4P12 AC017081.1 AC017081.3 USHBP1 MYO15A NIBAN3 ZNF445 TRIM73 FTO EFCAB6 CDKL5 CCDC180 FBXO15 CACNB4 TMEM45A MTRFR AMDHD1 EPB41L4A ZNF101 CCDC169 HELB STARD9
ALOX12P2 ZNF347 RP11-124L9.2 SLC22A20P GOLGA2P5 DNAH17 BCAS3 GK5 C5AR2 PIGL GTF2IRD2 FSIP2 GRM6 KIR3DX1 TPM3P9 ZNF793 ZNF814 AP4S1 C15orf40 CICP27 KIF6 LILRB4 MIPOL1 CLN5 ZNF665
C2CD3 RP11-1023L17.2 PUS7L RNFT2 MS4A4E SLC35E3 CTD-3088G3.8 SPEF2 SFXN2 METTL21A CASP10 ZNF562 ZNF26 TBC1D8B SIGLEC10 CYSLTR1 SAG BORCS8 ARL17A KYNU LRRC57 PARP15 RAD51D WDR97 LDHAL6CP
CLK3 BLOC1S6 SMAD2 MORC4 HLA-V IL12RB1 FAM227A ZNF383 ZNF8 ZC3H12D WTIP USP8 TIMM23B CRYBB2P1 SLFN12L SLC2A5 GOSR1 ZNF549 TRPV3 GTF2IP7 ADAMTSL3 ZNF426 TSSC2 MRPS5 PCDHA4
DDHD1 ACSF3 MTO1 KLRD1 SLC24A4 KCNE1 CEP89 CYP4F8 ANKLE1 RILPL2 HEMK1 RP5-1000K24.2 ZNF556 ABCA13 LINC02898 PEX26 SCAND2P TPH2 C4BPB INPP5B FER1L5 N4BP2L2 FAM241A PRSS40A OLA1P3
ZNF519 ASPA KCNV1 FBXW12 CCL16 STRC FCAR GNRHR2 SPTLC3 LILRB5 COLEC12 ZNF891 ACSM2A EFHC1 CTCFL ZSCAN30 FCRL5 TIGD1 WFDC1 HTRA4 TPCN2 KLHL33 CASP16P PRSS27 DACT3
DRAXIN POU2AF1 TBC1D32 ARHGAP22 C2orf81 BBS5 TSPAN10 MST1 ACBD7 CHRNA7 REXO1L1P CROCCP2 GYG2P1 LTO1 NEDD4 MROH7 OPA3 PLEKHD1 SLC1A6 RILPL1 PPP5D1P KCNG4 IYD ZNF788P RBM28
RP11-10O17.1 KIAA2012 TMC2 SLC22A25 ZNF713 KCNB1 ARHGAP28 ZNF70 NRDE2 ZC3H11D ABCA9 SZT2 FGF13 ADGRE2 GTF2IP13 NTRK3 AC004813.1 SLC27A5 GSTM2 NBPF9 AL354822.1 MYOM3 SLC26A8 CCDC27 PDE6A
RP11-153M7.3 NANOG ABCA6 ZNF37A CYB5R5 ORC4 ZNF470 MCF2L2 ZNF224 NXNL2 CCDC125 TCEANC2 PGBD2 TOGARAM2 KCTD19 ZNF766 TRMT9B PRDM7 POLR2J2 RP11-823P9.3 SYNPO2L APOL4 TMEM266 TEX9 ZNF785
XRCC2 POLR1HASP EFCAB12 CCDC90B C2orf92 INO80C TMEM192 C12orf76 LCLAT1 ALG11 HNRNPA1P54 GARRE1 SFXN5 SLC25A16 ZNF19 SLC9A4 CSPG4P10 KRT42P HAMP ATXN3 ZNF829 STK33 KLHL6 HERC2P9 ZNF200
